Organism: Mus musculus
Source: Mouse Genome Informatics, Mammalian Phenotype annotations of single-gene genotypes

Genes whose perturbation gives this phenotype (1):
- Smtn (smoothelin): Smtn<tm1Gve>/Smtn<tm1Gve> PMID:16285958

Phenotype: impaired contractility of jejunal smooth muscle
inability or reduced ability of the jejunal smooth muscle to shorter or to develop increased tension
Identifier: MP:0004006
Parent terms: is a impaired contractility of intestinal smooth muscle
